1-phosphatidylinositol-3-kinase regulator activity (GO:0046935)
Danio rerio, FishEnrichr library GO Molecular Function 2018

Set type: genes annotated to a Gene Ontology molecular function

Genes (16):
- cisha (cytokine inducible SH2 containing protein a)
- cishb (cytokine inducible SH2 containing protein b)
- pik3r1 (phosphoinositide-3-kinase, regulatory subunit 1 (alpha))
- pik3r2 (phosphoinositide-3-kinase, regulatory subunit 2 (beta))
- pik3r3a (phosphoinositide-3-kinase, regulatory subunit 3a (gamma))
- pik3r3b (phosphoinositide-3-kinase, regulatory subunit 3b (gamma))
- pik3r5 (phosphoinositide-3-kinase, regulatory subunit 5)
- pik3r6b (phosphoinositide-3-kinase regulatory subunit 6b)
- si:ch211-25d12
- socs1a (suppressor of cytokine signaling 1a)
- socs2 (suppressor of cytokine signaling 2)
- socs3a (suppressor of cytokine signaling 3a)
- socs4 (suppressor of cytokine signaling 4)
- socs6a (suppressor of cytokine signaling 6a)
- socs6b (suppressor of cytokine signaling 6b)
- socs7 (suppressor of cytokine signaling 7)
